Compound: SALICYLIC ACID
Species: Homo sapiens
Database: Probes & Drugs

Targets (21):
- AKR1C1 (aldo-keto reductase family 1 member C1): inhibitor
- ALDH1A1 (aldehyde dehydrogenase 1 family member A1): biochemical pActivity 4.4
- ASIC3 (acid sensing ion channel subunit 3): blocker
- CA1 (carbonic anhydrase 1): inhibitor; biochemical pActivity 5.0
- CA12 (carbonic anhydrase 12): inhibitor; biochemical pActivity 5.06
- CA13 (carbonic anhydrase 13): biochemical pActivity 4.17
- CA14 (carbonic anhydrase 14): biochemical pActivity 4.3
- CA15: biochemical pActivity 5.14
- CA2 (carbonic anhydrase 2): inhibitor; biochemical pActivity 5.15
- CA4 (carbonic anhydrase 4): inhibitor; biochemical pActivity 4.96
- CA6 (carbonic anhydrase 6): inhibitor; biochemical pActivity 4.92
- CA7 (carbonic anhydrase 7): biochemical pActivity 4.09
- CA9 (carbonic anhydrase 9): biochemical pActivity 4.1
- HMGB1 (high mobility group box 1): biochemical pActivity 6.0
- HPGD (15-hydroxyprostaglandin dehydrogenase): biochemical pActivity 4.53
- KDM4E (lysine demethylase 4E): biochemical pActivity 4.55
- NAPRT (nicotinate phosphoribosyltransferase): biochemical pActivity 9.8
- PPO2: biochemical pActivity 4.0
- PTGS1 (prostaglandin-endoperoxide synthase 1): inhibitor
- PTGS2 (prostaglandin-endoperoxide synthase 2): inhibitor
- SLC22A20P (solute carrier family 22 member 20, pseudogene): cellular pActivity 4.36
